# EEF2K (eukaryotic elongation factor 2 kinase)

Organism: Homo sapiens
Source: KEA3, HIPPIE library
Content: binding partners from HIPPIE

Interacting proteins (148):
AARS1 ACACA ACADVL ACTR2 AIFM1 AIMP2 ALB ATP5F1C ATXN2L AURKA BTRC CALR CALU CCNB1 CCT2 CCT4 CCT5 CDK1 CHEK1 CKB CORO1C CSNK1E DDX21 DDX3X DENR
DPP9 DUS3L EEF1G EEF2 EEF2K EIF4A3 ELAVL1 EPDR1 EWSR1 EZR FAS FAU FBXW11 FKBP6 FUS GFAP HNRNPA1 HNRNPA2B1 HNRNPA3 HNRNPAB HNRNPD HNRNPH3 HNRNPK HNRNPR HPT
HSDL2 HSPA4 HSPA5 HSPA8 HSPA9 HSPH1 ILK KRT90P MAPK1 MAPK11 MAPK12 MAPK13 MAPK14 MAPK3 MAPK8 MAPK9 MAPKAPK5 MCCC1 MCCC2 MCM3 MYH9 MYL6 MYO5C NEB NHERF1
NPM1 OSGEP PA2G4 PAICS PANK4 PARP1 PCBP2 PDE4C PHGDH PPP2R1A PPP2R2A PRDX1 PRDX2 PRKAA1 PRKAA2 PRKACA PRKAR1B PRKDC RAE1 RANGAP1 RBM14 RHOXF2 RPL11 RPL17 RPL22
RPL23 RPL23A RPL29 RPL31 RPL32 RPL35 RPL36A RPL37A RPL5 RPS10 RPS11 RPS14 RPS16 RPS19 RPS2 RPS20 RPS23 RPS24 RPS27A RPS28 RPS29 RPS3 RPS3A RPS4X RPS5
RPS6 RPS6KB1 RPS6KB2 RUVBL2 SERBP1 SKP1 SLC25A5 SLC25A6 SNTA1 SRP14 SRP9 TBR1 TCP1 TFG TP53RK TUFM TXN UBE3C VIM WDFY3 XPO1 YWHAQ YWHAZ
